Organism: Homo sapiens
Source: Enrichr library Azimuth 2023
Set type: marker genes of a cell type
Resource: https://azimuth.hubmapconsortium.org/

Genes (9):
COL1A2, COL3A1, COL5A1, COL6A2, DCN, ELN, FBLN2, POSTN, TBX20

Set: Fetal Development-L2-Heart-Stromal Cells
